positive regulation of dopamine uptake involved in synaptic transmission
Rattus norvegicus, Gene Ontology annotations

Any process that activates or increases the frequency, rate or extent of the directed movement of dopamine into a cell.

Identifier: GO:0051586
Synonyms: positive regulation of dopamine import involved in synaptic transmission; up regulation of dopamine uptake involved in synaptic transmission; up-regulation of dopamine uptake involved in synaptic transmission; upregulation of dopamine uptake involved in synaptic transmission
Parent terms: is a positive regulation of neurotransmitter uptake; is a regulation of dopamine uptake involved in synaptic transmission
Regulates: positively regulates dopamine uptake involved in synaptic transmission
Aspect: biological process
Evidence codes: ISO sequence orthology

Genes annotated directly (3):
- Rab3b (RAB3B, member RAS oncogene family): involved in, ISO
- Nat8l (N-acetyltransferase 8-like): involved in, ISO
- Drd2 (dopamine receptor D2): acts upstream of or within, ISO
